# myofibril assembly (GO:0030239)

Organism: Caenorhabditis elegans
Source: WormEnrichr library GO Biological Process GeneRIF
Set type: genes linked to the term through PubMed papers that mention both

Genes (15):
cas-1 csn-5 mei-1 mel-26 pfn-1 pxl-1 tmd-2 unc-15 unc-45 unc-54 unc-60 unc-82 unc-89 unc-96 unc-98
